Organism: Danio rerio
Source: ZFIN single-gene phenotypes, by affected structure or process
Aspect: biological process

Genes whose perturbation gives this phenotype (3):
- dio3b (iodothyronine deiodinase 3b): (disrupted) WIK + MO1-dio3b ZDB-PUB-140402-2
- ihha (Indian hedgehog signaling molecule a): (disrupted) AB + MO1-ihha + MO4-tp53 ZDB-PUB-090511-18; (disrupted) AB + MO1-ihha ZDB-PUB-090511-18
- pbx1a (pre-B-cell leukemia homeobox 1a): (process quality) WT + MO1-pbx1a ZDB-PUB-100202-11; (process quality) s854Tg + MO1-pbx1a ZDB-PUB-100202-11

Further genes annotated to more specific terms (10):
atp6ap1b, ghrl, naca, selenon, exoc2, zfp36l2, eef1g, nop14, si:ch211-114c12.2, smo

Phenotype: swim bladder morphogenesis
The process in which the anatomical structure of the swim bladder is generated and organized. The swim bladder is used by some fishes to maintain buoyancy and may function in addition as a sound producing organ, a sound receptor, and a respiratory organ.
Identifier: GO:0048795
Synonyms: gas bladder morphogenesis
Parent terms: is a animal organ morphogenesis; part of swim bladder development
Child terms with annotated genes: swim bladder formation (11)
